# PMC6756037-41375 2019 392 MOESM14 ESM.xlsx-DOWN In PB-Unnamed 2

Organism: Homo sapiens
Source: Enrichr library Rummagene signatures
Set type: gene sets mined from supplementary tables of open-access papers
Resource: https://rummagene.com/

Labelled down (134):
ACAT2, ACD, ACTB, ADCK2, ADCY3, ASF1B, AURKB, BRCA1, BRIP1, CBS, CCNA2, CCND3, CD22, CD52, CDC45, CDT1, CENPH, CENPK, CENPM, CHAF1A, CHAF1B, CIITA, CIT, CKS1B, CLSPN,
CNN2, CORO1A, CPT1A, CXCR4, CYP51A1, DCK, DEK, DHCR24, DNM2, DTL, E2F1, E2F7, EBP, ESCO2, EXO1, F2RL3, FASN, FLNA, GINS1, GINS2, HAUS5, HAUS8, HJURP, HMGCS1, ICOSLG,
IRF5, ITPK1, KDM1B, KIFC1, LCK, LCP1, LIG1, LMNB1, LONP1, LPAR2, LRP8, LTK, MCM10, MCM2, MCM3, MCM4, MCM5, MCM6, MCM7, MSH2, MTHFD2, MVK, MYB, NBEAL2, NCAPD3,
NEK6, NSD2, OGG1, ORC1, PAQR4, PCLAF, PCNA, PHF19, PIK3CD, PKMYT1, POC1A, POLD1, POLD3, PRKCB, PRR11, PSMC3IP, PTPN6, PXN, RAD51, RAD51AP1, RAD54L, RASGRP2, RCC1, RECQL4, RFC4,
RMI2, RNASEH2A, RRM1, S100A10, S100A11, SELL, SH2B2, SKA1, SLBP, SLC2A1, SPC24, SQLE, TCOF1, TFDP1, TFDP3, TIMELESS, TMEM131L, TMSB10, TNFRSF1B, TNFRSF8, TRAF4, TRAIP, TUBA1A, TUBB, TYMS,
UNG, VANGL1, WDR62, WDR76, YWHAH, ZBTB32, ZNF367, ZNF493, ZNF600

Study: PMC6756037
